# PMC8740228-Table 2.docx-0-GMLs Up-regulated Proteins 1

Organism: Homo sapiens
Source: Enrichr library Rummagene signatures
Set type: gene sets mined from supplementary tables of open-access papers
Resource: https://rummagene.com/

Labelled up (61):
COX6B1 COX5B UQCRFS1 SFXN1 PCYOX1 SLC1A2 NDUFV1 CORO1C CEND1 ATP1B2 SLC25A5 ADAM22 SLC25A12 ATP5PF PLEC SLC25A4 UQCRB FHL1 ATP5MK UQCRFS1P1 CISD1 BLVRA UQCRHL ATP5MG NDUFA5
UQCRC1 NDUFA8 KCNA2 PTPN11 COX5A ACAA1 ENDOD1 ATP5F1D CRIP2 NDUFA7 INPP1 MAP7D1 MPI UQCRH BDH2 ATP5PD NDUFS5 ATP5MGL GNG3 KGD4 DPYSL4 COX4I1 PSMC3 APOA1 FERMT2
SLC12A5 GSTM3 ALDH1L1 COXFA4 PGM2L1 ATP5PB SLC25A3 PEA15 SLC6A1 HAPLN4 UQCRQ

Study: PMC8740228
